Organism: Homo sapiens
Source: Harmonizome dataset HMDB Metabolites of Enzymes
Set type: metabolite
Association: protein-metabolite associations by manual literature curation
Measurement: association by literature curation

Genes (30):
APOC2, CEL, CES1, CPT1A, CPT1B, CPT2, DGAT1, DGAT2, GPAT3, LIPA, LIPC, LIPE, LIPF, LIPG, LPL, MGLL, MOGAT1, MOGAT2, MOGAT3, MTTP, P4HB, PLB1, PLIN4, PNLIP, PNLIPRP1,
PNLIPRP2, PNLIPRP3, PNPLA2, PNPLA3, PNPLA4

Gene list: TG(18:0/18:0/20:1(11Z))[iso3]
Link: http://www.hmdb.ca/metabolites/HMDB05396
